Atp-dependent fe-s cluster chaperones (FCC)
Drosophila melanogaster, FlyBase gene groups

Identifier: FBgg0001745
Parent terms: subgroup of Atpases (ATPASE)

Members (3):
- Nubp1 (NUBP iron-sulfur cluster assembly factor 1)
- Nubp2 (NUBP iron-sulfur cluster assembly factor 2)
- Nubpl (NUBP iron-sulfur cluster assembly factor, mitochondrial)
